microRNA set: GO0001515 opioid peptide activity
Species: Homo sapiens
Database: miEAA, miRWalk GO mature

microRNAs (5):
- hsa-miR-26b-5p
- hsa-miR-345-5p
- hsa-miR-1237-3p
- hsa-let-7b-5p
- hsa-miR-28-5p
